# formylmethionine deformylase activity

Organism: Homo sapiens
Source: Gene Ontology annotations
Aspect: molecular function
Evidence codes: IEA electronic annotation; ISS sequence or structural similarity

Catalysis of the reaction: N-formyl-L-methionine + H2O = L-methionine + formate.

Genes annotated directly (1):
- ACY1 (aminoacylase 1): enables, ISS; IEA

Identifier: GO:0008463
Parent terms: is a hydrolase activity, acting on carbon-nitrogen (but not peptide) bonds, in linear amides
